GO term: 5-alpha-androstane-3-beta,17-beta-diol dehydrogenase (NADP+) activity
Species: Canis lupus familiaris
Database: Gene Ontology annotations
Description: Catalysis of the reaction: 5-alpha-androstane-3-beta,17-beta-diol + NADP+ = 17-beta-hydroxy-5-alpha-androstan-3-one + H+ + NADPH.
Identifier: GO:0047024
Synonyms: 5alpha-androstane-3beta,17beta-diol dehydrogenase activity
Parent terms: is a 3-beta-hydroxysteroid 3-dehydrogenase (NADP+) activity
Aspect: molecular function
Evidence codes: IBA biological aspect of ancestor; IEA electronic annotation

Genes annotated directly (2):
- HSD17B7 (hydroxysteroid 17-beta dehydrogenase 7): enables, IEA; IBA
- HSD17B6 (hydroxysteroid 17-beta dehydrogenase 6): enables, IEA
